GO term: 3'-tRNA processing endoribonuclease activity
Species: Bos taurus
Database: Gene Ontology annotations
Description: Catalysis of the endonucleolytic cleavage of RNA, removing extra 3' nucleotides from tRNA precursor, generating 3' termini of tRNAs. A 3'-hydroxy group is left at the tRNA terminus and a 5'-phosphoryl group is left at the trailer molecule.
Identifier: GO:0042781
Synonyms: 3' tRNA processing endoribonuclease activity; 3' tRNase activity; tRNA 3' endonuclease activity
Parent terms: is a tRNA-specific ribonuclease activity; is a RNA endonuclease activity producing 5'-phosphomonoesters, hydrolytic mechanism
Aspect: molecular function
Evidence codes: IBA biological aspect of ancestor; IEA electronic annotation; ISS sequence or structural similarity

Genes annotated directly (2):
- ELAC1 (elaC ribonuclease Z 1): enables, IEA; ISS; IBA
- ELAC2 (elaC ribonuclease Z 2): enables, IEA; IBA
